# positive regulation of fibroblast proliferation

Organism: Homo sapiens
Source: Harmonizome dataset GO Biological Process Annotations 2025
Set type: biological process
Association: gene-biological process associations from curated gene annotations
Measurement: association by literature curation

Any process that activates or increases the frequency, rate or extent of multiplication or reproduction of fibroblast cells. (Gene Ontology, GO_0048146)

Genes (29):
- PDGFB (platelet derived growth factor subunit B)
- WNT5A (Wnt family member 5A)
- DDR2 (discoidin domain receptor tyrosine kinase 2)
- MINDY4 (MINDY lysine 48 deubiquitinase 4)
- CDK4 (cyclin dependent kinase 4)
- IGF1 (insulin like growth factor 1)
- S100A6 (S100 calcium binding protein A6)
- AGXT (alanine--glyoxylate aminotransferase)
- PDGFC (platelet derived growth factor C)
- HTN3 (histatin 3)
- GAS6 (growth arrest specific 6)
- WNT2 (Wnt family member 2)
- FN1 (fibronectin 1)
- CDPF1 (cysteine rich DPF motif domain containing 1)
- CDK6 (cyclin dependent kinase 6)
- MYC (MYC proto-oncogene, bHLH transcription factor)
- E2F1 (E2F transcription factor 1)
- EREG (epiregulin)
- WNT1 (Wnt family member 1)
- PDGFA (platelet derived growth factor subunit A)
- CD74 (CD74 molecule)
- SPHK1 (sphingosine kinase 1)
- PDGFRA (platelet derived growth factor receptor alpha)
- DHX9 (DExH-box helicase 9)
- S100A9 (S100 calcium binding protein A9)
- PLA2G1B (phospholipase A2 group IB)
- FBLN1 (fibulin 1)
- LIG4 (DNA ligase 4)
- COMMD3-BMI1 (COMMD3-BMI1 readthrough)

Link: http://amigo.geneontology.org/amigo/term/GO:0048146
